positive regulation of neuroblast proliferation (GO:0002052)
Rattus norvegicus, miEAA, GO Annotations indirect mature

microRNAs (11):
- rno-miR-150-5p
- rno-miR-203a-3p
- rno-miR-124-3p
- rno-miR-29b-3p
- rno-miR-200a-3p
- rno-miR-29a-3p
- rno-miR-350
- rno-miR-34a-3p
- rno-miR-433-3p
- rno-miR-34a-5p
- rno-miR-206-3p
